# COLO 201

Organism: Homo sapiens
Source: Harmonizome dataset Klijn et al., Nat. Biotechnol., 2015 Cell Line Gene Expression Profiles
Set type: cell line
Association: gene-cell line associations by differential expression of gene across cell lines
Measurement: gene expression by RNA-seq

A immortal human B cell line cell that has the characteristics: Human B lymphocytes transformed by Epstein-Barr Virus. This B cell lines derived from Mongoloid Minority Groups in South America. (Cell Line Ontology, CLO_0051130)

High expression (1473):
MTFR2, TBPL1, OARD1, SAYSD1, LOC113230, MRPL1, MTIF3, TBCC, CIMIP2A, NDUFA12, MRPL17, TTC39B, MRPL50, SPDYA, S100A5, TST, MIR1244-1, MRPL23, PIN4, S100A11, TECR, TAF10, DEDD2, CMC1, CST3,
PEX7, RPS19BP1, RFK, DNAJC15, MKKS, NXT1, MRPS10, TIMM23, TPRKB, HNRNPL, MRPL48, NFYA, CNOT11, SLC2A12, CENPU, ALG5, SAP18, RBX1, LOC100288778, ZNF443, ZNF69, MORF4L1, S100A4, LPXN, APOBEC3F,
TSC22D1, MED4, TMEM14A, MGST2, RNF149, GLO1, NDUFB6, MIS18A, MIR3658, CAPN12, RPL7L1, CFAP298, TOMM6, GUCA1B, NAPG, PEX39, CDC42, PCNA, METTL5, KIAA2013, GTF3A, PSMD13, DGCR6, NTPCR, STX8,
MRPL57, NDUFB1, ADA, ITPKA, LINC00673, PET100, RHCE, SEC61B, PHF5A, C20orf204, PRR13, UNC5CL, UBR2, GINS2, SUMO1, EDF1, SNRPF, ZDHHC6, NDUFAF1, MICU2, PIGU, NOXO1, DLEU1, POP5, MPST,
TCF7, MOB2, PEDS1, CCDC73, COX7B, ERP44, TXN, NFKBIB, DYNLRB1, DAD1, EXOSC3, YBX2, CHMP4B, ZNHIT3, GMDS, MRPL22, LCK, TMEM62, TMEM50A, MCM3, DRC12, COA3, ZDHHC12, CHST11, BYSL,
NDUFA7, FOXP4, MED20, XTBD1, SIGIRR, AOPEP, BTBD9, TVP23A, POMP, MTHFS, EPHB2, MRPS31, BLOC1S1, HBS1L, FANCL, MTRF1, MRPL27, SMIM22, ADCY10P1, ORMDL2, CPSF4L, SORBS1, UCHL3, NAA20, PTPMT1,
TMEM165, SRD5A1, H3P6, ST20-MTHFS, PCBD1, SNORD89, ACTR5, DARS1, ESD, DTX2, MCCD1, DNAJC3, WASHC3, TOMM5, EIF4E2, APOBEC3A, CENPS, CHCHD1, CDK2AP2, WBP4, ATP6V1C2, BBLN, EXOSC8, MED10, CLN5,
MT-TK, SLC1A5, ABHD1, MIR4641, PSMA1, SMIM26, DPY30, MRPS15, HEATR4, EPB41L4B, HSPA12A, RPL36AL, MRPS22, NUFIP1, TSG101, TMED6, APOO, VDAC1, MTCH2, S100A6, APOBEC2, PERP, MORC2-AS1, RNF141, SDF2,
MRAP, PIH1D2, UQCR10, LRCH1, PTRH2, SLC35D2, TAF8, TGIF2-RAB5IF, SLC4A5, TEFM, SELENOK, SCD5, PDZD11, RBAKDN, MRPL58, SPSB1, RAB11A, DYNLL1, LURAP1L, OSTF1, TMEM9B, TMEM256, NSMCE3, FGD5, BLOC1S1-RDH5,
KIZ, TMEM53, SHF, ATP5PD, TEX30, LSM2, EME1, CTR9, UFM1, UBE2I, KGD4, NUCB2, NUBP1, ZNF195, SUPT20H, WASH7P, OIP5, MSRB1, PDIA3, DLL4, NKD2, UBL5, PRIM2, ENOPH1, EBPL,
MT-CO2, MED31, KLF2, SPATA13, MRPL39, PMS2P9, MANF, UQCRQ, MRPL40, CCDC59, IAH1, ATP5IF1, ATP5ME, GLRX2, TNFRSF1B, TNS4, BTBD18, BRME1, ZNF706, DNAJB11, MRPS18C, CILK1, UXT, SYS1-DBNDD2, RBMX2,
PSPC1, ARFIP1, TGIF1, CWC15, SNRPG, ZDHHC20, PTS, IMMP1L, HSD17B11, SLIRP, NAP1L4, MRPL43, RAB5IF, EIF2S2, FANCF, CBR4, DPH6, HDAC8, POLE2, TSLIG1, ATP5MK, SERPINE3, PPA1, ZNF799, SLC52A2,
DBNDD2, COMMD8, ROMO1, ARHGEF39, SPIN2A, IFT20, HAUS1, GSDMA, CCDC175, MRPS9, MRPS28, PDK3, TMEM51, DERL2, IFTAP, IFT88, CENPS-CORT, MESD, MRPS26, ARL4C, BORCS7, HSPA5, MTRFR, ASPRV1, POMZP3,
MIR1244-2, PFDN4, MT-TE, BCCIP, DNAH12, ZNF511, FAM204A, KRTCAP3, CCDC34, MRPL38, CTNNBIP1, POLR3K, GABARAP, DSN1, FHDC1, MORN2, TAF12, PGAP2, VPS29, ALDH8A1, NDUFB4, QTGAL, PPP1R7, DGUOK, SHB,
TMEM223, TMEM208, MRPL16, C11orf16, SUGT1, TMEM74B, XPA, TXNDC17, ACP1, FKBP3, GTF3C5, POLR1D, ALG2, COX6B1, ERH, SLA2, RNF6, SWI5, RPP21, RDH10, CSTPP1, PAGR1, GPX2, NFU1, LOC100506674,
BIK, COX11, NDUFA6, MRPS12, NDUFAF5, NR2C2AP, TRERF1, SLC25A33, SYNC, SNRNP25, TMEM102, RBIS, TALDO1, PCLAF, UBAC2, COLGALT2, ANAPC11, EEF1AKMT1, PSENEN, FBXO9, SNX22, OSTC, BICRAL, RBM18, NDUFB3,
GRIP2, FAM89A, SKA3, INTS6, HDAC4, SQOR, GTF2F2, SSR4, SELENOS, DNAJB1, R3HCC1, TRAPPC2L, SUPT4H1, PA2G4P4, ZNF232, STPG4, CDC6, ABITRAM, CDKN3, SMDT1, APTX, CCNI2, ELP4, UBE2N, PRR34-AS1,
ALDH2, MED18, SNRPA1, COPS9, CENPW, MRPL18, STK32C, CASK, MPDU1, RBM4B, PHF11, RMI2, STK4-DT, SNRNP35, WFS1, RPL27A, TASP1, TRAPPC5, PITPNA-AS1, UBE2T, ALKBH3, LY6G5C, TRMT61B, RPSAP9, VCF1,
STK24, PDCD6, NFE2, MPC1, ACYP1, CORIN, NDUFS3, ERCC5, PDE12, THSD1P1, SRA1, FUT8-AS1, PPIB, TIMM8B, ZNF207, KRT10, FASTKD5, SURF2, TMPRSS5, PRPS2, SPPL3, EMC7, GCOM1, TMEM216, MYCBP,
TSPOAP1-AS1, ZNF143, PSMB3, WASHC1, TSR2, HSD17B12, DPM2, COX18, TOB1, ERVK3-1, GJA9-MYCBP, CAAP1, RFC3, APRT, VPS25, DNAAF4, RABL2A, KREMEN1, PLEKHB1, NEK3, LAD1, PARK7, NDUFA2, UNG, FUT8,
BGLAP, TRAPPC3, NUTF2, MGME1, EMC6, PPIH, MT-TP, TLDC2, TMA7, ATP5MC1, SNTB1, SLC39A11, NDUFA8, PIBF1, TRIR, MT1X, ACBD7, COA6, EFNB2, NEDD8, MRPL44, POLR2K, COX17, FCGRT, EEPD1,
PTGDR2, MAP7, RPL7, ENDOG, CDADC1, SYF2, NT5C, SLC46A3, THOC7, SERGEF, SPRYD7, PPP1R2, STX17-AS1, TSEN15, POLR2G, LRRC46, C11orf58, FRG1, SLC45A3, TM9SF2, VCF2, SDCBP2, POLR2J, RCN1, SNRPB2,
PFDN5, CNTD1, ZNHIT1, TMEM126A, NOL12, CHRNE, CKS2, PTMA, GORASP2, RAE1, ATP5F1C, COX4I1, RNFT1, LGALSL, UQCRB, ZNF20, COX5A, PET117, SCOC, SNORA31, PIGX, NDUFA11, HIGD1B, NDUFA1, ARPC3,
SNU13, TRIM34, EMC4, DEF8, ZNF326, FABP6, HSPE1, CYP27A1, MIR4647, CCDC122, CCDC107, COG3, PLIN2, NME1, TOLLIP-DT, HPF1, TMEM18, ZCCHC10, ANAPC10, CCDC146, DIABLO, EIF4E, PPCDC, BMP4, SDF2L1,
DNAH11, SAMD10, PPP6C, UGP2, COPS5, COMMD6, CSTB, CTSB, HSD17B10, FAM227B, EPCAM, CRIPT, SURF1, PPIL3, RPLP0P2, MRPL52, ACTL6A, NEDD8-MDP1, TRMO, ZNRF3, MED11, AKIP1, IL17RB, SIRAL1, NIPSNAP3A,
USP50, SVIP, GADD45GIP1, FRS3, FKBP2, MIPEP, SNRPB, COMMD9, PDZK1, C9orf152, STS, SLC31A2, MRRF, C11ORF48, NMU, MIR1182, RPL39, NKD1, HRAS, MIR3682, RAMAC, VRK2, USP37, CENPV, HYPK,
ZNF200, INO80E, RNU2-1, HOXB7, RNU2-2, MITD1, MIR639, HSCB, NOP10, GTF2A2, LRR1, RIDA, MICOS10, RPPH1, PCTP, CARS1, IFNGR1, RFC5, DSCC1, MRPL13, CISD2, LCMT2, RPA2, PSME3IP1, STKLD1,
ARHGAP26, ANKEF1, ETFB, GEMIN6, SSB, SERPINI1, LOC643770, SACK1E, SIRT3, CIRSR, SLC25A35, FSAF1, YWHAZ, TUBA1C, RPA3, GMFG, HNRNPAB, OST4, PDCL3, PPCS, SDC1, LOC143188, PDE8B, RAD51, PSMG1,
FAXDC2, SUMO2, ELOC, MYB, TRAF5, SSNA1, CLTA, SNORD97, RPL38, EIF3I, RAP2A, ZNG1F, GMNN, NSMCE1, NUP37, TMEM258, NANS, GTF2E2, DMAC1, NDUFC1, COX5B, SRSF7, ARL6IP4, LOC100507412, AIMP1,
ZSWIM7, SIMC1, FAM234A, C9orf78, DSTN, SAR1B, EXOSC9, CIAO3, BIVM-ERCC5, SPATA2, LOC100506248, TMEM179B, MIEN1, LSM5, ANXA3, SUCLA2, CENPM, RPP25L, MT-CO1, PPP1R2B, CMC2, TRIM21, LFNG, SLC25A14, EGLN3,
SYS1, MT-TG, IGBP1, FBXO22-AS1, C1orf174, AUNIP, PRR34, TMT1B, MCAT, MPV17L2, MYO15B, NIF3L1, COX16, NACA4P, COA4, NDUFAF8, UBE2D2, PSMC3IP, ELAVL1, BCL2L15, MDP1, SOX9, TIMM17B, RPL21, MT-TW,
CEBPZOS, SFR1, LIME1, PLEK2, NET1, KLHL3, DHRS7B, PSMF1, PBX4, SMUG1, NDUFA13, B4GALT5, REEP6, CPPED1, EFHD2, ATP5MF, RNF114, CCDC12, ZNF563, ARHGEF19, COQ10B, SYNJ2BP-COX16, RPL35, ECH1, SNRPA,
DNLZ, HEBP2, TIPIN, ALG14, CCZ1B, YAE1, CKLF-CMTM1, NAXD, ADAP1, CYP2R1, FLJ44635, TRPT1, RFXANK, PPID, RAB8A, TMEM160, SMCO4, C6orf132, C1GALT1C1, KIN, PCMTD2, GSTO1, HSBP1L1, SLBP, FAM32A,
AATF, ATP5PF, WASH2P, HMGB1, MRPL47, TRIM13, C14orf119, VMP1, PPHLN1, CENPP, PIGC, RBM34, MRFAP1L1, ZNF561-AS1, IRAG1, COPE, ATP5F1E, SSBP1, IFITM10, TMEM126B, MT-TT, CLIC1, MIR1282, GPS2, ZNF593,
GALK2, SCRN2, NUDT15, NUDT4B, CMPK1, RNASEH2B, TMEM79, DNAJC28, IFI35, FEM1C, NICOL1, CKLF, GON7, S100A10, ARHGAP5-AS1, GSKIP, PIGP, ATP5F1EP2, TSPO, GLIDR, TOMM20L, CRLS1, ING2, BIN1, TRAPPC1,
CAMK2D, LAMTOR3, BBIP1, UBE2A, RSRC1, MRPL20, STYXL1, GNRHR2, SLC35B1, UFD1, SLC2A4, MIR1825, PLGRKT, SPG21, ICMT-DT, JMJD7, DLEC1, IFT25, SAAL1, CASP6, NUDT9, MRPS23, SMARCE1, ETV2, LRRC27,
MRPL42, DTNBP1, PRIMPOL, CHRNA5, TMCO1, MPHOSPH6, MTX2, STX18, CASKIN1, LSM6, NDUFB11, TNK2, SLC7A8, ZFAS1, COMMD10, CMC4, SELENOH, AHI1, ZNG1A, B3GNT5, ATP6V0B, TIMM29, NOX1, RMDN2, ACSL5,
NCBP1, ALKBH2, BCLAF1, CYB5A, STAMBPL1, BUD31, PEX16, RP9, UQCC2, CETN2, MAX, EIF3M, GSDMB, RTRAF, CD46, ARFIP2, UBE2B, COG6, TMEM141, ALYREF, LARP7, ATP5PO, TMEM70, TMEM219, SPNS2,
UCK2, CSNK2A1, PCNA-AS1, IFT46, ZSCAN12P1, MRPL34, RTF2, SAT1, SNORC, MRPL45, U2AF1, OSBPL10, APOBEC3D, ORMDL3, ACBD6, RAB20, RPL7A, RNF5, MIR4700, ANO1, DNAAF2, IL23A, COQ4, PSMD14, GINS1,
HPRT1, XKR9, LOC389831, GPALPP1, MT-ND6, SMAGP, GEMIN8, GTF2IRD1, CEP20, ZBED5-AS1, SHISAL2B, C1orf74, PSMB7, PNP, LACTB2, TRUB2, MCM6, MYCL, FAM174B, CNEP1R1, C4orf33, YIF1B, TCP10L, APOBEC3C, CCND3,
CIAO2B, TM4SF1, ARMC7, HSPE1-MOB4, SMIM7, EBAG9, RNA28S5, TPT1-AS1, ZSCAN16, SMOX, C19orf53, SNX11, H3-3B, LINC00324, STK16, ATP5MF-PTCD1, EIF1AX, LAT, GEMIN8P4, UTP11, MANSC1, RPS26, PEDS1-UBE2V1, HPCA, STN1,
TLNRD1, ACOT13, RPL24, MT-ATP6, RNASEH2A, CMA1, CDC42EP4, HGD, LIN7C, KCNK6, HINT2, MT-TH, ELOB, THG1L, ASF1B, FKBP1A, PEBP1, C9orf85, ZFPM1, SH3YL1, ZBTB18, CFAP36, EIF5B, ERMP1, MBNL2,
PBDC1, CHMP2A, CCDC112, SLC44A1, UBE2L3, GMPR, POLR2F, RAB10, KRR1, NOSIP, HSPH1, C17orf75, ORMDL1, EPHA4, SURF6, DNAJC7, HAUS2, LYPD3, SERPINF2, NFXL1, CC2D1A, PDRG1, SLC11A1, FERMT1, TRMT6,
TLCD1, NKAP, DNAJC24, RPL34, STK39, HSPA12B, HAUS8, GGH, PRR4, B3GNT2, CARHSP1, MIR4435-2HG, SERF2-C15ORF63, GNG10, ITPA, AIFM3, MYG1, PHLDA2, PSMA3, KBTBD4, ALS2, ZNF658, RPL26, COX6C, PTEN,
PPP1CB, ELL3, AKR1C3, FAM110A, DNTTIP1, SAXO4, DUSP11, PEX12, COA5, SLC44A4, TRA2A, TRIM39-RPP21, IL17RD, AKTIP, BOLA3, C1orf56, MZT1, BORA, TRIP4, NUP88, GLOD4, TMSB4X, SLC71A2, NGDN, SMIM30,
PLS1, PRG4, TOPORS, TMEM35B, NUTM2A-AS1, HERPUD1, NT5C1B-RDH14, ZP3, SERF2, TAF3, AMT, YDJC, PDIA3P1, SLMO2-ATP5E, PRKAG1, PDE6D, EPB41L1, DHRS4L2, RALY, CDC37L1, SCO2, PNPO, DOC2A, DBI, MTRES1,
MRPL42P5, MTRNR2L2, MT-ATP8, UFC1, PRELID3B, PEX11G, ZSCAN5B, RPAIN, TRAPPC2, MRPL3, HMBS, RNF167, VMA12, NPIPB4, RRAGA, RDM1, N4BP2L2, HSDL2, RNF181, CDC45, PSME1, RPS7, EFCAB11, MT-TN, PABPN1,
CMTM7, MLX, PHF3, METTL15, BTG1, MND1, ATP5MG, UXT-AS1, HYKK, CRYL1, RMRP, POP7, ZFAND6, EVPL, CD9, CHCHD7, OSBPL5, SGPL1, NANP, TBR1, CCDC138, PAIP2, IFT43, TMOD1, PDZD7,
ZNF165, KRCC1, BCL2L2-PABPN1, RSL24D1, CSGALNACT1, RNF43, AKR7A3, RBM8A, DPM1, TMEM41B, C2orf72, NDUFB9, PLCH1, NUDT1, ERN2, MUC20, PPA2, TVP23B, UBE2C, MYADML2, POLE3, ACOT8, TMEM128, GRIN2D, CMTM8,
C19orf33, SRSF3, PDCD2L, AGA, ARF5, MRPL21, LGALS9, SRP14, RHOG, TMSB10, BTBD10, MRM1, EWSR1, YIPF2, TDRD3, GGACT, ANKRD10, RIOX1, YEATS4, GCSH, RP9P, LOC100508408, PTBP3, GCHFR, ANXA4,
CAMK2N1, ECHS1, COX20, STARD10, HDAC1, FUNDC2, PIGL, MRPL32, VIL1, RASSF7, GSN, ZFAND2B, RNF113A, NDUFA3, OTUB2, COMMD4, RANGRF, MIS12, TXNDC9, PSME2, SHLD1, DUT, FANK1, LAMTOR4, WDFY2,
SYPL1, SLC25A17, EMP2, CFAP68, GSTK1, MRPL54, CIB2, FDX2, SPCS2, UBE2R2, ITGAE, RPS13, DNAJC3-DT, ARHGEF3, CYBA, TSTD1, CDC42SE2, GHDC, CCDC90B, CATSPER2P1, MLXIPL, LINC01431, SLC39A5, TMBIM4, RBM26-AS1,
SEMA4D, MPHOSPH8, GNPTG, ACOT7, YAF2, SFT2D3, PHLDA1, HNF1A, ZNG1E, ADAM19, ZNF503, MDS2, CORT, LRRIQ3, PPP1R35, TMEM50B, SPCS2P4, UBE2V1, CHCHD2, EMC9, RAD9A, H4C3, SGK2, TCAP, DHX32,
TRAM2-AS1, PCBP1, FBXL6, RB1, CLYBL, CAMTA1, NDRG3, GRPEL1, MRPS17, MIX23, QNG1, HDHD3, CFAP184, TGDS, TERF1, SRP54, S100A3, CFAP53, BCAP31, TMEM60, LGALS4, POLR3F, RFC2, FAU, NOP58,
PDCD10, MT-TI, OCIAD2, BANF1, MRPS7, NSMCE2, DYNC2I2, ISOC2, IFT27, EBP, FAHD1, CACYBP, COASY, MRPS6, LOC284023, OBI1, CNPPD1, CTBP2, RDH14, NDUFAF3, APOBEC3B, SEM1, DHRS4L1, MPIG6B, CLVS1,
CIAO2A, CRYBB2P1, SULT2B1, SMIM5, DQX1, RCL1, JPT1, MTFP1, HSBP1, ZNF625-ZNF20, CASC2, MGST3, NIPSNAP2, FUNDC1, PAM16, PRPF6, IDH3A, SPRY1, CRELD2, SNORD36C, ASB13, METTL2A, IQCK, FUT4, C17orf58,
FLJ23867, SMYD2, CHRNB1, GPER1, TAMM41, LOC100506314, NUP35, AKR1A1, CAGE1, PDCD5, PNRC2, RPS24, CABP7, ESRP1, DDOST, IER3, MRPL14, SDHD, ING1, ZMYM5, LACC1, AXIN2, LAMTOR2, OSR2, H1-4,
NSL1, MTLN, MRPL41, PGGT1B, RBBP4, MGAT4A, PA2G4, TBX10, C17orf100, MVB12B, POLR3GL, C8orf76, LRP5L, SSR2, ZIC2, FAAP24, LOC730257, TTF1, PSPH, EMC8, KRTCAP2, NFIL3, EXOSC1, ATPSCKMT, LOC143666,
NUS1, MED27, TMEM68, MT-TA, MRTO4, AKR7L, OLA1, PRXL2C, HELLS, JAKMIP3, PQBP1, HNRNPH3, TMEM54, PROM2, CASS4, TMEM139, ZNF846, PDIA4, POLR2C, SUB1, SNORD14A, NDUFB10, PGM2L1

Low expression (151):
RBSN, ZBED6, HMGN3, PI4KB, HMGN3-AS1, MBNL1-AS1, SCUBE3, MON2, TMEM217, LATS1, ZNF621, ERN1, REV3L, RNMT, GHRLOS, ASH1L, KCNIP2-AS1, TRIM23, RAD54L2, PRKAB2, ADAR, ZYG11B, PMS2, NBPF8, ZNF839,
ZKSCAN1, NISCH, MAP3K4, BLTP3B, SETD5, MDN1, MTR, USP34, MAN1A2, SSH1, SNORA4, TAF1L, ITGA2B, LRIG2, CHAMP1, TMED4, CEP192, MYO9A, ETV3, BLTP1, ZBTB37, PURB, CSDE1, NUP153, ZNF496,
XRN1, LRCH3, MIGA1, NUDCD3, RC3H2, TNPO1, ASAP3, USP19, APC, FAM168A, CRAMP1, ASAP1, SBNO2, POLR1A, SIN3B, STX16-NPEPL1, LOC100130172, ATG2B, UBR4, PCNX3, PIANP, EEA1, KAT6A, ARHGEF17, BRPF3,
BDP1, USP36, HIVEP1, STXBP5-AS1, GPATCH2L, MIR4442, JRK, TGFBRAP1, NCOA2, POMK, COL2A1, NRDC, DYNLT2, AKAP13, CCNT1, KCNN3, MBLAC2, DYNC1H1, HECTD4, EPS15, BTAF1, PRELID3A, ZFYVE26, VPS41, C2CD3,
LOC100506551, ATXN7, TMED8, TUG1, KMT2C, CDC16, PFKL, CYP51A1-AS1, FEM1B, TRRAP, BLTP3A, GTF2H2, WDR97, INPP4A, ACHE, TIGD6, AP3D1, FAM13A-AS1, PPARGC1B, CUL9, PRKAR2A, ZAN, SOCS2, ZNF384, SMG1,
USP45, UBR3, PJA2, MED23, WASHC2C, PRRC2A, LOC100294362, MIR590, LNPEP, MIR761, SNORD14D, ADCY3, GTF2H2C_2, CUL7, MAPT, ROCK1, DCAF1, SRCAP, BIRC6, PLEKHM2, TAB2, ANKS1A, NCOA7, GTPBP2, CLDN20,
TECPR2
